Organism: Drosophila melanogaster
Source: Alliance of Genome Resources curated wild-type expression

Genes expressed here (4):
- Ddc (Dopa decarboxylase): (third instar larval stage, immunohistochemistry) PMID:3297852
- Dscam1 (Down syndrome cell adhesion molecule 1): (embryonic stage 16, immunohistochemistry) PMID:36454543; (embryonic stage 17, immunohistochemistry) PMID:36454543
- fuss (fussel): (embryonic stage 14, immunohistochemistry) PMID:30730884; (embryonic stage 13, immunohistochemistry) PMID:30730884; 3 more
- Mmp2 (Matrix metalloproteinase 2): (embryonic stage 13, RNA in situ) PMID:12530966; (embryonic stage 14, RNA in situ) PMID:12530966; 4 more

Further genes annotated to more specific terms (14):
- tup (tailup)
- sNPF (short neuropeptide F precursor)
- rau (rau)
- Gsc (Goosecoid)
- SP1173 (SP1173)
- CG5849 (uncharacterized protein)
- ChAT (Choline acetyltransferase)
- Gr43a (Gustatory receptor 43a)
- pk (prickle)
- CG17544 (uncharacterized protein)
- ATP7 (ATP7)
- Ret (Ret oncogene)
- Ets65A (Ets at 65A)
- ab (abrupt)

Structure: embryonic/larval stomatogastric nervous system
A group of small, interconnected ganglia in the embryo or larva situated posterior to and between the two brain hemispheres and associated with the pharynx, esophagus, proventriculus and dorsal pouch.
Identifier: FBbt:00002628
Synonyms: larval stomatogastric nervous system
Parent terms: is a stomatogastric nervous system; part of larval central nervous system
Child terms with annotated genes: embryonic/larval frontal ganglion (2); embryonic/larval hypocerebral ganglion (11); paraesophageal ganglion (9); embryonic/larval ventricular ganglion (6)
